# SMC1A (structural maintenance of chromosomes 1A) (part 5 of 7)

Organism: Homo sapiens
Source: GTRD 20.06
Method: at least one ChIP-seq meta-cluster of the factor in the promoter, -1000 to +100 bp from the transcription start site

Bound genes, continued:
LINC01260, LINC01262, LINC01270, LINC01271, LINC01275, LINC01285, LINC01307, LINC01322, LINC01336, LINC01339, LINC01348, LINC01350, LINC01353, LINC01359, LINC01366, LINC01399, LINC01402, LINC01409, LINC01410, LINC01411, LINC01426, LINC01431, LINC01435, LINC01443, LINC01465,
LINC01485, LINC01500, LINC01503, LINC01504, LINC01506, LINC01511, LINC01527, LINC01531, LINC01537, LINC01547, LINC01549, LINC01550, LINC01558, LINC01559, LINC01562, LINC01569, LINC01572, LINC01585, LINC01586, LINC01600, LINC01607, LINC01609, LINC01619, LINC01623, LINC01625,
LINC01629, LINC01630, LINC01635, LINC01637, LINC01638, LINC01664, LINC01671, LINC01679, LINC01686, LINC01697, LINC01703, LINC01730, LINC01736, LINC01767, LINC01770, LINC01776, LINC01779, LINC01780, LINC01787, LINC01802, LINC01816, LINC01825, LINC01829, LINC01844, LINC01849,
LINC01852, LINC01864, LINC01871, LINC01890, LINC01895, LINC01902, LINC01910, LINC01919, LINC01923, LINC01924, LINC01944, LINC01954, LINC01960, LINC01962, LINC01963, LINC01964, LINC01972, LINC01978, LINC01990, LINC02008, LINC02009, LINC02015, LINC02026, LINC02028, LINC02029,
LINC02032, LINC02056, LINC02068, LINC02090, LINC02093, LINC02098, LINC02118, LINC02128, LINC02142, LINC02159, LINC02166, LINC02168, LINC02172, LINC02174, LINC02175, LINC02181, LINC02193, LINC02202, LINC02209, LINC02210, LINC02213, LINC02236, LINC02243, LINC02245, LINC02265,
LINC02268, LINC02273, LINC02274, LINC02280, LINC02288, LINC02289, LINC02303, LINC02321, LINC02324, LINC02345, LINC02352, LINC02361, LINC02366, LINC02371, LINC02372, LINC02389, LINC02404, LINC02410, LINC02418, LINC02453, LINC02454, LINC02458, LINC02482, LINC02518, LINC02522,
LINC02524, LINC02525, LINC02532, LINC02541, LINC02552, LINC02569, LINC02579, LINC02593, LINC02608, LINC02609, LINC02611, LINC02614, LINC02615, LINC02623, LINC02642, LINC02684, LINC02685, LINC02688, LINC02709, LINC02716, LINC02723, LINC02724, LINC02733, LINC02739, LINC02742,
LINC02747, LINC02749, LINC02757, LINC02762, LINC02764, LINC02777, LINC02798, LINC02800, LINC02823, LINC02831, LINC02843, LINC02846, LINC02851, LINC02863, LINC02870, LINC02872, LINC02875, LINC02889, LINC02898, LINC02901, LINC02909, LINC02912, LINC02915, LINC02932, LINC02944,
LINC02965, LINC02980, LINC02981, LINC02983, LINC02985, LINC02987, LINC03009, LINC03011, LINC03013, LINC03014, LINC03015, LINC03021, LINC03022, LINC03033, LINC03034, LINC03040, LINC03050, LINC03051, LINC03052, LINC03057, LINC03062, LINC03064, LINC03070, LINC03100, LINC03103,
LINC03140, LINC03143, LINC03146, LINC03235, LINGO1, LINGO1-AS2, LINS1, LIPA, LIPH, LIPT1, LIPT2, LIPT2-AS1, LITAF, LITATS1, LIX1, LIX1L, LIX1L-AS1, LLGL1, LLGL2, LLPH-DT, LMAN1L, LMAN2, LMAN2L, LMBR1, LMBR1L,
LMBRD1, LMBRD2, LMCD1, LMF1, LMF2, LMNA, LMNB1, LMNB1-DT, LMNTD1, LMO1, LMO2, LMO4, LMO7, LMOD1, LMTK1, LMTK2, LMX1B, LMX1B-DT, LNC-LBCS, LNCATV, LNCOC1, LNCTAM34A, LNPEP, LNX1, LNX1-AS2,
LNX2, LOC100128052, LOC100128059, LOC100128293, LOC100128770, LOC100129589, LOC100130357, LOC100131041, LOC100131496, LOC100287290, LOC100288416, LOC100289230, LOC100419016, LOC100419928, LOC100420066, LOC100420514, LOC100422399, LOC100422497, LOC100422528, LOC100505942, LOC100506235, LOC100506474, LOC100507250, LOC100507562, LOC100533622,
LOC100652758, LOC100996437, LOC100996660, LOC101060067, LOC101926907, LOC101926948, LOC101926964, LOC101927018, LOC101927259, LOC101927269, LOC101927344, LOC101927413, LOC101927468, LOC101927557, LOC101927572, LOC101927588, LOC101927608, LOC101927609, LOC101927661, LOC101927687, LOC101927702, LOC101927708, LOC101927822, LOC101927839, LOC101927847,
LOC101927993, LOC101928008, LOC101928053, LOC101928093, LOC101928782, LOC101928796, LOC101928893, LOC101928965, LOC101928994, LOC101929270, LOC101929408, LOC101929470, LOC101929488, LOC101929494, LOC101929536, LOC101929566, LOC101929609, LOC101929657, LOC101929698, LOC102723324, LOC102723690, LOC102723701, LOC102723708, LOC102723834, LOC102723971,
LOC102724023, LOC102724087, LOC102724594, LOC105369147, LOC105369167, LOC105369187, LOC105369306, LOC105369728, LOC105369885, LOC105369908, LOC105369911, LOC105370024, LOC105370047, LOC105370061, LOC105370103, LOC105370409, LOC105370489, LOC105370532, LOC105370645, LOC105370777, LOC105370792, LOC105370802, LOC105370921, LOC105370947, LOC105371062,
LOC105371083, LOC105371240, LOC105371279, LOC105371430, LOC105371712, LOC105371734, LOC105371773, LOC105371789, LOC105371956, LOC105372143, LOC105372165, LOC105372244, LOC105372295, LOC105372424, LOC105372430, LOC105372480, LOC105372524, LOC105372705, LOC105372710, LOC105372988, LOC105373418, LOC105374235, LOC105374308, LOC105374524, LOC105374971,
LOC105375070, LOC105375743, LOC105375875, LOC105375888, LOC105375924, LOC105375992, LOC105376060, LOC105376219, LOC105376314, LOC105376805, LOC105376892, LOC105376944, LOC105377155, LOC105377329, LOC105377543, LOC105378305, LOC105378482, LOC105378933, LOC105379109, LOC105379342, LOC105379350, LOC107984643, LOC107984851, LOC107984948, LOC107985020,
LOC107985122, LOC107985532, LOC107985535, LOC107985792, LOC107986163, LOC107986277, LOC107987142, LOC107987282, LOC112268032, LOC112268270, LOC117779438, LOC122455340, LOC122526780, LOC124900175, LOC124900192, LOC124900193, LOC124900217, LOC124900237, LOC124900256, LOC124900268, LOC124900270, LOC124900275, LOC124900285, LOC124900291, LOC124900305,
LOC124900316, LOC124900322, LOC124900370, LOC124900372, LOC124900375, LOC124900399, LOC124900409, LOC124900414, LOC124900473, LOC124900559, LOC124900637, LOC124900883, LOC124900886, LOC124901355, LOC124901405, LOC124901508, LOC124901582, LOC124901990, LOC124902108, LOC124902453, LOC124902629, LOC124902769, LOC124902828, LOC124902860, LOC124902888,
LOC124902923, LOC124903031, LOC124903037, LOC124903418, LOC124903436, LOC124903523, LOC124903629, LOC124903852, LOC124903859, LOC124903931, LOC124903956, LOC124904048, LOC124904153, LOC124904154, LOC124904411, LOC124904522, LOC124904535, LOC124904542, LOC124904613, LOC124904631, LOC124904642, LOC124904686, LOC124904701, LOC124904769, LOC124904795,
LOC124904890, LOC124904917, LOC124904963, LOC124905013, LOC124905067, LOC124905119, LOC124905134, LOC124906209, LOC124906377, LOC124906382, LOC124906712, LOC124906892, LOC124907725, LOC124907748, LOC124907880, LOC124907890, LOC124907998, LOC124908064, LOC124909376, LOC127814295, LOC283038, LOC284788, LOC375196, LOC388282, LOC389602,
LOC390332, LOC400622, LOC613206, LOC642361, LOC729654, LOC729732, LOC730338, LOC730668, LOC93429, LOH12CR2, LOLI1, LONP1, LONP2, LONRF1, LONRF3, LOX, LOXHD1, LOXL1-AS1, LOXL2, LOXL3, LPAL2, LPAR1, LPAR2, LPAR6, LPCAT1,
LPCAT2, LPCAT3, LPCAT4, LPGAT1, LPGAT1-AS1, LPIN1, LPIN2, LPIN3, LPP, LPP-AS2, LRAT, LRATD1, LRATD2, LRBA, LRCH1, LRCH3, LRCH4, LRFN2, LRFN3, LRFN4, LRG1, LRIG1, LRIG2, LRIG2-DT, LRIG3,
LRIG3-DT, LRMDA, LRP1, LRP10, LRP11, LRP12, LRP2, LRP2BP, LRP3, LRP4, LRP4-AS1, LRP5, LRP5L, LRP6, LRP8, LRPAP1, LRR1, LRRC1, LRRC14, LRRC15, LRRC17, LRRC2, LRRC20, LRRC23, LRRC25,
LRRC27, LRRC28, LRRC3, LRRC3-DT, LRRC32, LRRC34, LRRC36, LRRC37A15P, LRRC37A17P, LRRC37A3, LRRC37A5P, LRRC37A6P, LRRC37B, LRRC4, LRRC40, LRRC41, LRRC42, LRRC45, LRRC46, LRRC47, LRRC49, LRRC4C, LRRC51, LRRC52-AS1, LRRC57,
LRRC59, LRRC61, LRRC63, LRRC71, LRRC75A, LRRC78P, LRRC8A, LRRC8B, LRRC8C, LRRC8C-DT, LRRC8D, LRRC8E, LRRC9, LRRCC1, LRRD1, LRRFIP2, LRRK1, LRRK2, LRRN3, LRRTM3, LRRTM4, LRSAM1, LRWD1, LSAMP, LSG1,
LSM10, LSM11, LSM14A, LSM14B, LSM2, LSM3, LSM4, LSM5, LSM6, LSM7, LSM8, LSMEM1, LSP1, LSR, LSS, LST1, LTA4H, LTAP1, LTB, LTB4R, LTB4R2, LTBP1, LTBP2, LTBP3, LTBP4,
LTBR, LTF, LTN1, LTO1, LTV1, LUC7L, LUC7L2, LUC7L3, LUCAT1, LUM, LURAP1, LURAP1L, LURAP1L-AS1, LUZP1, LUZP2, LXN, LY6G5C, LY6K, LY6S-AS1, LY9, LYAR, LYL1, LYN, LYNX1, LYPD3,
LYPD6, LYPD6B, LYPLA1, LYPLA2, LYPLAL1, LYPLAL1-DT, LYRM1, LYRM2, LYRM4, LYRM7, LYRM9, LYSET, LYSMD1, LYSMD2, LYSMD3, LYSMD4, LYST, LYZL2, LZIC, LZTFL1, LZTR1, LZTS1, LZTS2, M1AP, M6PR,
MAB21L3, MAB21L4, MACC1, MACC1-OT1, MACF1, MACIR, MACO1, MACROD1, MACROD2, MACROH2A1, MACROH2A2, MAD1L1, MAD2L1, MAD2L1BP, MAD2L2, MADCAM1, MADD, MAEL, MAF, MAF1, MAFA, MAFB, MAFF, MAFG, MAFK,
MAFTRR, MAGEA8, MAGED1, MAGED2, MAGEF1, MAGI1, MAGI2, MAGI2-AS3, MAGI3, MAGIX, MAGOH, MAGOH-DT, MAGOHB, MAGT1, MAIP1, MAK16, MAL2, MALAT1, MALL, MALRD1, MALSU1, MALT1, MALT1-AS1, MAMDC2-AS1, MAML1,
MAML2, MAML3, MAMLD1, MAMSTR, MAN1A1, MAN1A2, MAN1B1, MAN1B1-DT, MAN1C1, MAN2A1, MAN2A2, MAN2B1, MAN2B2, MAN2C1, MANBA, MANBAL, MANCR, MANEA-DT, MANEAL, MANSC1, MAOA, MAOB, MAP1B, MAP1LC3A, MAP1LC3B,
MAP1S, MAP2, MAP2K1, MAP2K2, MAP2K3, MAP2K4, MAP2K5, MAP2K7, MAP3K1, MAP3K10, MAP3K12, MAP3K13, MAP3K14, MAP3K15, MAP3K2, MAP3K2-DT, MAP3K20, MAP3K3, MAP3K4, MAP3K4-AS1, MAP3K5, MAP3K5-AS1, MAP3K6, MAP3K7, MAP3K7CL,
MAP3K8, MAP3K9, MAP3K9-DT, MAP4, MAP4K1, MAP4K2, MAP4K3, MAP4K3-DT, MAP4K4, MAP4K5, MAP6D1, MAP7, MAP7-AS1, MAP7D1, MAP9, MAPK1, MAPK10, MAPK12, MAPK13, MAPK14, MAPK1IP1L, MAPK6, MAPK6-DT, MAPK7, MAPK8IP1,
MAPK8IP2, MAPK8IP3, MAPKAP1, MAPKAPK2, MAPKAPK3, MAPKAPK5, MAPKAPK5-AS1, MAPKBP1, MAPRE2, MAPRE3, MAPT, MAPT-IT1, MARCHF1, MARCHF10, MARCHF10-DT, MARCHF2, MARCHF3, MARCHF4, MARCHF5, MARCHF6, MARCHF6-DT, MARCHF7, MARCHF8, MARCHF9, MARCKS,
MARF1, MARK1, MARK2, MARK2P5, MARK3, MARK4, MARS1, MARS2, MARVELD1, MARVELD2, MARVELD3, MAST1, MAST2, MAST3, MAST4, MASTL, MAT2A, MAT2B, MATCAP1, MATCAP2, MATK, MATN1, MATN2, MATN4, MATR3,
MAU2, MAVS, MAX, MAZ, MB, MBD1, MBD2, MBD3, MBD3L1, MBD4, MBD5, MBD6, MBIP, MBL1P, MBNL1, MBNL1-AS1, MBNL2, MBNL3, MBOAT1, MBOAT2, MBOAT7, MBP, MBTD1, MBTPS1, MBTPS2,
MC1R, MC3R, MC5R, MCAM, MCAT, MCC, MCCC1, MCCC2, MCCD1, MCEE, MCEMP1, MCF2L, MCF2L2, MCFD2, MCIDAS, MCL1, MCM10, MCM2, MCM3, MCM3AP, MCM3AP-AS1, MCM4, MCM5, MCM7, MCM8,
MCM8-AS1, MCM9, MCMBP, MCOLN1, MCOLN2, MCOLN3, MCPH1, MCPH1-DT, MCRIP1, MCRIP2, MCRS1, MCTP1, MCTP2, MCTS2, MCU, MCUB, MCUR1, MDC1, MDFI, MDFIC, MDGA1, MDH1, MDH1B, MDH2, MDK,
MDM2, MDM4, MDN1, MDP1, ME1, ME2, ME3, MEA1, MEAF6, MEAK7, MECOM, MECP2, MECR, MED10, MED12L, MED13, MED13L, MED14, MED15, MED15P9, MED16, MED17, MED18, MED19, MED20,
MED21, MED22, MED23, MED24, MED26, MED27, MED28, MED28-DT, MED29, MED30, MED4, MED6, MED8, MED9, MEF2A, MEF2C, MEF2C-AS1, MEF2C-AS2, MEF2D, MEFV, MEG3, MEGF10, MEGF8, MEGF9, MEI1,
MEIG1, MEIOB, MEIS1, MEIS2, MELTF, MELTF-AS1, MEMO1, MEMO1P4, MEN1, MEOX1, MEPCE, MERTK, MESD, MESP2, MEST, MESTIT1, MET, METAP1, METAP1D, METAP2, Metazoa_SRP, METRN, METRNL, METTL1, METTL13,
METTL15, METTL16, METTL17, METTL18, METTL21A, METTL23, METTL25, METTL25B, METTL26, METTL2A, METTL2B, METTL4, METTL5, METTL6, METTL8, METTL9, MEX3A, MEX3C, MFAP2, MFAP3, MFAP4, MFAP5, MFF, MFF-DT, MFGE8,
MFHAS1, MFN1, MFNG, MFSD1, MFSD11, MFSD12, MFSD2A, MFSD6, MFSD6L, MFSD8, MGA, MGAM, MGAT1, MGAT2, MGAT3, MGAT4A, MGAT4B, MGAT5, MGAT5B, MGC16275, MGC27382, MGLL, MGME1, MGP, MGRN1,
MGST1, MGST2, MGST3, MHENCR, MIA2, MIA2-AS1, MIA3, MIAT, MIB1, MIB2, MICA, MICAL1, MICAL2, MICAL3, MICALL1, MICALL2, MICB, MICF, MICOS13, MICU1, MICU2, MICU3, MID1, MID1IP1, MIDEAS,
MIDEAS-AS1, MIDN, MIEF1, MIEF2, MIEN1, MIER1, MIER3, MIF, MIF4GD, MIF4GD-DT, MIGA1, MIGA2, MIIP, MILIP, MILR1, MIMS1, MINAR1, MINCR, MINDY1, MINDY2, MINDY2-DT, MINK1, MINPP1, MIOS, MIPEP,
MIPEPP3, MIPOL1, MIR1-1HG, MIR100HG, MIR101-2, MIR1208, MIR1225, MIR1238, MIR1243, MIR1245B, MIR1250, MIR1258, MIR1260B, MIR1289-1, MIR1293, MIR1301, MIR1302-3, MIR130A, MIR132, MIR1322, MIR140, MIR141, MIR142HG, MIR145, MIR146B,
MIR1470, MIR148B, MIR152, MIR153-1, MIR153-2, MIR1538, MIR154, MIR155HG, MIR1587, MIR181A2HG, MIR188, MIR1915, MIR1915HG, MIR193A, MIR193BHG, MIR194-2HG, MIR1976, MIR199A2, MIR200C, MIR200CHG, MIR203A, MIR211, MIR2113HG, MIR221, MIR223HG,
MIR22HG, MIR23A, MIR27A, MIR301B, MIR3130-1, MIR3137, MIR3142HG, MIR3143, MIR3150BHG, MIR3155A, MIR3165, MIR3170, MIR3178, MIR3180-4, MIR3181, MIR3185, MIR3188, MIR3189, MIR3190, MIR3195, MIR3196, MIR3199-2, MIR3200, MIR320A, MIR323B,
MIR34AHG, MIR3611, MIR3613, MIR3621, MIR3622B, MIR3646, MIR3649, MIR3659, MIR3659HG, MIR3661, MIR3663, MIR3667HG, MIR3678, MIR3680-2, MIR3681HG, MIR374A, MIR375, MIR378A, MIR378D2HG, MIR3912, MIR3913-1, MIR3918, MIR3925, MIR3928, MIR3936HG,
MIR3939, MIR3945, MIR3945HG, MIR3972, MIR4258, MIR4259, MIR4269, MIR4276, MIR4289, MIR4300HG, MIR4314, MIR4322, MIR4323, MIR4324, MIR4418, MIR4421, MIR4422HG, MIR4425, MIR4435-2, MIR4435-2HG, MIR4448, MIR4449, MIR4453HG, MIR4456, MIR4470,
MIR4471, MIR4479, MIR4482, MIR4487, MIR4492, MIR449C, MIR4500HG, MIR4505, MIR4510, MIR4512, MIR4513, MIR4515, MIR4519, MIR4521, MIR4522, MIR4525, MIR4530, MIR4531, MIR4638, MIR4642, MIR4645, MIR4655, MIR4664, MIR4665, MIR4672,
MIR4674, MIR4677, MIR4692, MIR4697HG, MIR4706, MIR4710, MIR4716, MIR4718, MIR4727, MIR4733, MIR4733HG, MIR4734, MIR4736, MIR4754, MIR4757, MIR4777, MIR4783, MIR4802, MIR4999, MIR5008, MIR5087, MIR5091, MIR5188, MIR5194, MIR5197,
MIR532, MIR541, MIR545, MIR548AI, MIR548AJ1, MIR548AQ, MIR548AW, MIR548C, MIR548H2, MIR548X2, MIR549A, MIR550B1, MIR551A, MIR552, MIR5588, MIR567, MIR5684, MIR5689HG, MIR5695, MIR5696, MIR5698, MIR5700, MIR5708, MIR574, MIR5787,
MIR583, MIR583HG, MIR6068, MIR6070, MIR6074, MIR6075, MIR6080, MIR6090, MIR6124, MIR615, MIR616, MIR638, MIR6718, MIR6737, MIR6745, MIR6765, MIR6779, MIR6781, MIR6790, MIR6815, MIR6821, MIR6853, MIR6860, MIR6891, MIR7-3,
MIR7-3HG, MIR7153, MIR7155, MIR7157, MIR759, MIR760, MIR762HG, MIR7843, MIR7845, MIR7848, MIR7850, MIR7974, MIR7977, MIR8083, MIR8089, MIR9-1, MIR9-1HG, MIR9-3HG, MIR933, MIR942, MIR99AHG, MIRLET7A2, MIRLET7I, MIRLET7IHG, MIS18A,
MIS18BP1, MISFA, MISO1, MISP3, MITD1, MITF, MIX23, MIXL1, MKI67, MKKS, MKLN1, MKLN1-AS, MKNK1, MKNK2, MKRN2, MKRN3, MKS1, MLC1, MLEC, MLF2, MLH1, MLH3, MLKL, MLLT1, MLLT10,
MLLT10P2, MLLT3, MLLT6, MLNR, MLPH, MLST8, MLX, MLXIP, MLXIPL, MMAB, MMACHC, MMADHC, MMD, MME, MMP10, MMP11, MMP14, MMP16, MMP17, MMP19, MMP3, MMP7, MMP9, MMRN1, MMRN2,
MMS19, MMS22L, MN1, MNAT1, MND1, MNDA, MNMIP1, MNT, MNX1, MOAP1, MOB1A, MOB1B, MOB3A, MOB3B, MOB3C, MOB4, MOCOS, MOCS1, MOCS2, MOCS2-DT, MOCS3, MOGAT1, MOGS, MOK, MON1A,
MORC2, MORC3, MORC4, MORF4L1, MORF4L2, MORN2, MORN3, MORN4, MORN5, MOSPD1, MOSPD2, MOV10, MOV10L1, MOXD1, MPC1, MPC2, MPDU1, MPDU1-AS1, MPDZ, MPEG1, MPG, MPHOSPH10, MPHOSPH10P1, MPHOSPH6, MPHOSPH8,
MPHOSPH9, MPI, MPIG6B, MPLKIP, MPND, MPO, MPP2, MPP3, MPPE1, MPPED2, MPRIP, MPST, MPV17L2, MPZ, MPZL1, MPZL2, MPZL3, MR1, MRAP2, MRAS, MRC2, MRE11, MREG, MRFAP1, MRFAP1L1,
MRFAP1L2, MRGPRF, MRGPRG-AS1, MRGPRX4, MRM1, MRM2, MRM3, MRNIP, MRNIP-DT, MRO, MROCKI, MROH1, MROH2B, MROH5, MROH6, MROH8, MRPL1, MRPL10, MRPL11, MRPL12, MRPL13, MRPL14, MRPL16, MRPL17, MRPL18,
MRPL19, MRPL2, MRPL20, MRPL20-AS1, MRPL21, MRPL22, MRPL23, MRPL24, MRPL27, MRPL28, MRPL3, MRPL30, MRPL32, MRPL33, MRPL34, MRPL35, MRPL36, MRPL38, MRPL39, MRPL4, MRPL40, MRPL44, MRPL45, MRPL46, MRPL47,
MRPL48, MRPL49, MRPL51, MRPL52, MRPL53, MRPL54, MRPL55, MRPL57, MRPL58, MRPL9, MRPS10, MRPS11, MRPS12, MRPS15, MRPS16, MRPS17, MRPS18A, MRPS18C, MRPS2, MRPS21, MRPS22, MRPS23, MRPS24, MRPS25, MRPS27,
MRPS28, MRPS30, MRPS30-DT, MRPS31, MRPS31P5, MRPS33, MRPS34, MRPS35, MRPS5, MRPS6, MRPS7, MRPS9-AS1, MRRF, MRS2, MRTFA, MRTO4, MS4A1, MS4A14, MS4A15, MS4A6A, MS4A6E, MS4A7, MSANTD1, MSANTD3, MSANTD4,
MSC, MSC-AS1, MSH3, MSH5, MSH6, MSI2, MSL1, MSL2, MSL3, MSMO1, MSMP, MSN, MSR1, MSRA, MSRB3, MST1, MST1R, MSTO1, MSX1, MSX2, MT-ATP6, MT-ATP8, MT-CO1, MT-CO3, MT-CYB,
MT-ND1, MT-ND2, MT-ND3, MT-ND4, MT-ND4L, MT-ND5, MT-ND6, MT-RNR1, MT-RNR2, MT-TA, MT-TC, MT-TE, MT-TF, MT-TG, MT-TH, MT-TI, MT-TK, MT-TL1, MT-TL2, MT-TM, MT-TN, MT-TP, MT-TQ, MT-TR, MT-TS1,
MT-TS2, MT-TT, MT-TV, MT-TW, MT-TY, MT1E, MT1F, MT1G, MT1M, MT1X, MT2A, MTA1, MTA2, MTA3, MTAP, MTARC2, MTATP6P1, MTATP8P1, MTBP, MTCH1, MTCH2, MTCL1, MTCL2, MTCL3, MTCO1P5,
MTCO2P12, MTCO3P12, MTCP1, MTDH, MTERF1, MTERF2, MTERF4, MTF1, MTF2, MTFMT, MTFP1, MTFR1, MTFR1L, MTG1, MTG2, MTHFD1, MTHFD1L, MTHFD2, MTHFD2L, MTHFR, MTHFS, MTHFSD, MTIF2, MTIF3, MTLN,
MTMR1, MTMR10, MTMR11, MTMR2, MTMR3, MTMR4, MTMR9, MTMR9LP, MTNAP1, MTNAP1P1, MTND1P15, MTND2P28, MTND4LP1, MTND4P12, MTND4P24, MTND4P28, MTND5P11, MTND5P30, MTNR1A, MTO1, MTOR, MTPAP, MTPN, MTR, MTRES1,
MTRES1P2, MTRF1, MTRFR, MTSS1, MTSS2, MTTP, MTURN, MTUS1, MTUS1-DT, MTUS2, MTX1, MTX2, MUC1, MUC12, MUC20, MUC3A, MUC4, MUCL1, MUL1, MUS81, MUTYH, MVB12A, MVB12B, MVD, MVK,
MVP, MX1, MX2, MXD1, MXD3, MXD4, MXI1, MXRA7, MYADM, MYB, MYBBP1A, MYBL1, MYC, MYCBP, MYCBP2, MYCBP2-AS1, MYCBPAP, MYCL, MYCN, MYCNUT, MYD88, MYDGF, MYEF2, MYEOV, MYG1,
MYH10, MYH11, MYH9, MYH9-DT, MYL11, MYL12-AS1, MYL12A, MYL12B, MYL4, MYL5, MYL6, MYL6B, MYL6B-AS1, MYLIP, MYLK, MYNN, MYO10, MYO15A, MYO15B, MYO18A, MYO18B, MYO19, MYO1A, MYO1B, MYO1B-AS1,
MYO1C, MYO1D, MYO1E, MYO1F, MYO1G, MYO1H, MYO3A, MYO3B-AS1, MYO5A, MYO5B, MYO6, MYO7A, MYO9A, MYO9B, MYOCD, MYOF, MYOM3, MYORG, MYPOP, MYRF, MYRFL, MYRIP, MYSM1, MYT1L, MYZAP,
MZF1, MZT2A, MZT2B, N4BP2, N4BP2L1, N4BP2L2, N4BP3, NAA10, NAA15, NAA16, NAA20, NAA25, NAA30, NAA35, NAA38, NAA50, NAA50P2, NAA60, NAA80, NAAA, NAALAD2, NAALADL2, NAB1, NAB2, NABP1,
NABP2, NACA, NACA4P, NACAD, NACC1, NACC2, NADK, NADK2, NADSYN1, NAE1, NAGK, NAGLU, NAGPA, NAGPA-AS1, NAGS, NAIF1, NALCN, NALCN-AS1, NALF1, NALF2, NALT1, NAMPT, NAMPT-AS1, NANOS1, NANOS3,
NANS, NAP1L1, NAP1L4, NAPA, NAPB, NAPEPLD, NAPG, NAPRT, NARF, NARF-AS2, NARS1, NAT1, NAT10, NAT14, NAT9, NATD1, NAV1, NAV2, NAV3, NAXD, NAXD-AS1, NBAS, NBDY, NBEA, NBEAL2,
NBEAP4, NBN, NBPF1, NBPF11, NBPF14, NBPF15, NBPF19, NBPF25P, NBPF26, NBPF3, NBPF9, NBR1, NBR2, NCALD, NCAM1, NCAM1-AS2, NCAM2, NCAPD2, NCAPD3, NCAPG, NCAPG2, NCAPH, NCAPH2, NCBP1, NCBP2,
NCBP2AS2, NCBP2L, NCBP3, NCDN, NCEH1, NCF2, NCF4, NCK1, NCK1-DT, NCKAP1, NCKAP1L, NCKAP5L, NCKIPSD, NCMAP, NCOA1, NCOA2, NCOA3, NCOA4, NCOA5, NCOA7, NCOR1, NCOR2, NCR3, NCR3LG1, NCS1,
NCSTN, NDC1, NDC80, NDE1, NDEL1, NDFIP1, NDFIP2, NDFIP2-AS1, NDOR1, NDP, NDP-AS1, NDRG1, NDRG3, NDRG4, NDST1, NDST2, NDST3, NDUFA10, NDUFA11, NDUFA12, NDUFA13, NDUFA2, NDUFA3, NDUFA5P3, NDUFA5P7,
NDUFA6, NDUFA6-DT, NDUFA7, NDUFA8, NDUFA9, NDUFAB1, NDUFAF1, NDUFAF3, NDUFAF4, NDUFAF5, NDUFAF6, NDUFAF8, NDUFB1, NDUFB10, NDUFB11, NDUFB2, NDUFB2-AS1, NDUFB3, NDUFB4, NDUFB5, NDUFB6, NDUFB7, NDUFB9, NDUFC1, NDUFC2,
NDUFC2-KCTD14, NDUFS1, NDUFS2, NDUFS3, NDUFS4, NDUFS6, NDUFS7, NDUFS8, NDUFV1, NDUFV1-DT, NDUFV2, NDUFV2-AS1, NDUFV3, NEAT1, NEBL, NECAB1, NECAB2, NECAB3, NECAP1, NECAP2, NECTIN1, NECTIN2, NECTIN3, NECTIN4, NEDD1,
NEDD4, NEDD4L, NEDD8, NEDD8-MDP1, NEDD9, NEFL, NEFM, NEGR1, NEIL1, NEK1, NEK10, NEK11, NEK2, NEK2-DT, NEK4, NEK4P2, NEK5, NEK6, NEK7, NEK8, NEK9, NELFA, NELFB, NELFCD, NELFE,
NELL2, NEMF, NEMP1, NEMP2, NEMP2-DT, NENFP3, NEO1, NEPRO-AS1, NES, NET1, NETO2, NEU1, NEU3, NEU4, NEURL1B, NEURL2, NEURL3, NEURL4, NEUROG2-AS1, NEUROG3, NF1, NF2, NFAM1, NFASC, NFAT5,
NFATC1, NFATC2, NFATC3, NFATC4, NFE2, NFE2L1, NFE2L1-DT, NFE2L2, NFE2L3, NFE4, NFIA, NFIA-AS1, NFIB, NFIC, NFIL3, NFIX, NFKB1, NFKB2, NFKBIA, NFKBIB, NFKBID, NFKBIE, NFKBIL1, NFKBIZ, NFRKB,
NFS1, NFU1, NFX1, NFYA, NFYB, NFYC, NGDN, NGEF, NGFR, NGLY1, NHEJ1, NHERF2, NHLRC1, NHLRC3, NHLRC4, NHS, NHSL1, NHSL2, NHSL3, NIBAN1, NIBAN2, NIBAN3, NICN1, NICOL1, NID1,
NIF3L1, NIFK, NIFK-AS1, NIN, NINJ1, NINJ2, NINJ2-AS1, NINL, NIP7, NIPA1, NIPA2, NIPAL1, NIPAL2, NIPAL3, NIPBL, NIPSNAP2, NIT1, NIT2, NKAIN1, NKAIN2, NKAIN3, NKAIN4, NKAP, NKAPD1, NKAPP1,
NKD1, NKD2, NKILA, NKIRAS1, NKIRAS2, NKPD1, NKX2-1, NKX3-1, NKX6-3, NLE1, NLGN1, NLGN2, NLGN4X, NLK, NLRC4, NLRC5, NLRP1, NLRP12, NLRP2, NLRP3, NLRX1, NMBR, NMD3, NME1, NME1-NME2,
NME2, NME4, NME6, NME7, NME9, NMI, NMNAT1, NMNAT2, NMNAT3, NMRAL1, NMRK1, NMT1, NMT2, NMU, NMUR1, NNMT, NOAZFP, NOB1, NOC2L, NOC3L, NOC4L, NOCT, NOD1, NOD2, NOG,
NOL11, NOL12, NOL3, NOL4, NOL4L, NOL6, NOL7, NOL8, NOL9, NOLC1, NOM1, NOMO1, NOMO2, NONO, NOP10, NOP14, NOP16, NOP2, NOP35P1, NOP53-AS1, NOP58, NOP9, NOPCHAP1, NORAD, NOS1,
NOS1AP, NOS3, NOSIP, NOSTRIN, NOTCH1, NOTCH2, NOTCH2NLA, NOTCH2P1, NOTCH4, NOTUM, NOVA1, NOVA1-DT, NOX1, NOX4, NOX5, NOXA1, NPAS1, NPAS3, NPAT, NPC1, NPC2, NPDC1, NPEPPS, NPEPPSP1, NPFFR1,
NPHP1, NPHP3, NPHP3-ACAD11, NPHP3-AS1, NPHP4, NPHS1, NPIPB2, NPL, NPLOC4, NPM1, NPM2, NPNT, NPPB, NPPC, NPR1, NPR2, NPR3, NPRL3, NPTN, NPTX1, NPTX2, NPTXR, NPW, NPY1R, NPY6R,
NQO1, NQO1-AS1, NQO1-DT, NQO2, NQO2-AS1, NR0B1, NR0B2, NR1D1, NR1D2, NR1H2, NR1H3, NR1I2, NR2C1, NR2C2, NR2C2AP, NR2E1, NR2F1, NR2F1-AS1, NR2F2, NR2F2-AS1, NR2F6, NR3C1, NR3C2, NR4A1, NR4A2,
NR4A3, NR6A1, NRAD1, NRARP, NRAS, NRAV, NRBF2, NRBP1, NRBP2, NRDC, NRDE2, NREP, NRF1, NRG1, NRG2, NRG4, NRIP1, NRIP3-DT, NRN1, NRN1L, NRP1, NRP2, NRROS, NRSN2, NRSN2-AS1,
NRTN, NRXN1, NRXN1-DT, NRXN2, NRXN3, NSA2, NSD1, NSD3, NSF, NSFL1C, NSG1, NSG2, NSL1, NSMAF, NSMCE1, NSMCE1-DT, NSMCE2, NSMCE3, NSMCE4A, NSUN2, NSUN3, NSUN4, NSUN5, NSUN6, NT5C,
NT5C1A, NT5C2, NT5C3A, NT5DC2, NT5DC3, NT5DC4, NTAN1, NTAQ1, NTF3, NTHL1, NTM, NTMT1, NTMT2, NTN1, NTN4, NTNG1, NTPCR, NTRK1, NTRK2, NTSR1, NUB1, NUBP1, NUBPL, NUCB1, NUCB2,
NUCLEOLIN, NUDC, NUDCD2, NUDCD3, NUDT1, NUDT13, NUDT14, NUDT16-DT, NUDT17, NUDT19, NUDT22, NUDT3, NUDT4, NUDT5, NUDT6, NUDT7, NUDT8, NUDT9, NUF2, NUFIP1, NUFIP2, NUMA1, NUP107, NUP133, NUP153,
NUP155, NUP188, NUP205, NUP210P1, NUP214, NUP35, NUP37, NUP42, NUP43, NUP50, NUP50-DT, NUP54, NUP62, NUP85, NUP88, NUP93, NUP93-DT, NUP98, NUS1, NUSAP1, NUTM1, NUTM2A-AS1, NUTM2B-AS1, NVL, NWD1,
NXF1, NXN, NXNL2, NXPH1, NXPH3, NXT1, NXT2, NYAP1, NYAP2, NYNRIN, OAF, OARD1, OAS1, OAS2, OAS3, OASL, OASL2P, OAT, OAZ1, OAZ2, OAZ3, OBI1-AS1, OBSCN-AS1, OBSL1, OCEL1,
OCIAD1, OCIAD2, OCLN, OCRL, ODAD1, ODAD2, ODAD3, ODAD4, ODAPH, ODC1, ODF2, ODF2L, ODR4, OFD1, OGA, OGDH, OGDHL, OGFOD2, OGFOD3, OGFR, OGFR-AS1, OGFRL1, OGG1, OGT, OIP5,
OIP5-AS1, OLA1, OLFM1, OLFM2, OLFM3, OLFML2A, OLFML2B, OLFML3, OLIG1, OLIG2, OLR1, OMA1, OOSP1P1, OPA1, OPA3, OPLAH, OPN3, OPRM1, OPTN, OR10AA1P, OR10AF1P, OR10G9, OR12D3, OR1AB1P, OR1X1P,
OR1X5P, OR2B11, OR2BH1P, OR52H2P, OR7E14P, ORAI1, ORC1, ORC2, ORC3, ORC4, ORC6, ORMDL1, ORMDL2, ORMDL3, OS9, OSBP2, OSBPL10, OSBPL10-AS1, OSBPL11, OSBPL1A, OSBPL3, OSBPL5, OSBPL6, OSBPL7, OSBPL8,
OSBPL9, OSCAR, OSCP1, OSER1, OSER1-DT, OSGEP, OSGEPL1, OSGEPL1-AS1, OSGIN1, OSGIN2, OSM, OSMR, OSR2, OSTC, OSTCP1, OSTF1, OSTM1, OTOA, OTOG, OTOGL, OTOP2, OTP, OTUB1, OTUB2, OTUD1,
OTUD3, OTUD4, OTUD6B, OTUD6B-AS1, OTUD7A, OTUD7B, OTULIN, OTULIN-DT, OTX1, OTX2, OVCA2, OVOL1, OVOL1-AS1, OVOL2, OVOS2P, OXA1L, OXA1L-DT, OXCT1, OXLD1, OXNAD1, OXR1, OXSM, OXSR1, OXTR, P2RX4,
P2RX5, P2RX6, P2RX7, P2RY10, P2RY11, P2RY12, P2RY14, P2RY2, P2RY6, P2RY8, P3H1, P3H2, P3H2-AS1, P3H4, P4HA1, P4HA2, P4HA3, P4HB, P4HTM, PAAF1, PABIR1, PABPC1, PABPC4, PABPC4L, PABPC5,
PABPN1, PACC1, PACRG, PACRGL, PACS1, PACS2, PACSIN1, PACSIN2, PACSIN3, PADI1, PADI2, PAF1, PAFAH1B1, PAFAH1B2, PAFAH1B3, PAFAH2, PAG1, PAGR1, PAH, PAIP1, PAIP2, PAK1, PAK1IP1, PAK2, PAK3,
PAK4, PALD1, PALLD, PALM, PALM2, PALM2AKAP2, PALM3, PALMD, PALS1, PALS2, PAM, PAM16, PAMR1, PAN2, PAN3, PANK1, PANK2, PANK3, PANK4, PANX1, PAOX, PAPLN, PAPOLA, PAPOLG, PAPSS1,
PAPSS2, PAQR3, PAQR4, PAQR8, PAQR9, PAQR9-AS1, PARAIL, PARD3, PARD3B, PARD6B, PARK7, PARL, PARM1, PARN, PARP1, PARP10, PARP12, PARP14, PARP16, PARP2, PARP3, PARP6, PARP8, PARP9, PARPBP,
PARS2, PARVA, PARVB, PARVG, PASK, PATJ, PATL1, PATL1-DT, PATL2, PATZ1, PAWR, PAX2, PAX3, PAX5, PAX6, PAX8-AS1, PAXBP1, PAXBP1-AS1, PAXIP1, PBDC1, PBLD, PBRM1, PBX1, PBX1-AS1, PBX2,
PBX3, PBX4, PC, PCARE, PCAT7, PCBD1, PCBD2, PCBP1, PCBP1-AS1, PCBP2, PCBP3, PCBP4, PCCA, PCCB, PCDH1, PCDH10, PCDH12, PCDH15, PCDH17, PCDH7, PCDH8, PCDH9, PCDHA10, PCDHA12, PCDHA13,
PCDHA2, PCDHA3, PCDHA8, PCDHAC1, PCDHAC2, PCDHB10, PCDHB12, PCDHB13, PCDHB14, PCDHB16, PCDHB18P, PCDHB2, PCDHB3, PCDHB6, PCDHB7, PCDHB9, PCDHGA1, PCDHGA10, PCDHGA11, PCDHGA12, PCDHGA2, PCDHGA6, PCDHGA8, PCDHGA9, PCDHGB1,
PCDHGB2, PCDHGB3, PCDHGB4, PCDHGB5, PCDHGB6, PCDHGB7, PCDHGB9P, PCDHGC3, PCED1A, PCED1B, PCF11, PCGEM1, PCGF1, PCGF2, PCGF3, PCGF5, PCGF6, PCID2, PCIF1, PCK2, PCLAF, PCLO, PCM1, PCMT1, PCMTD1,
PCMTD2, PCNA, PCNAP4, PCNP, PCNT, PCNX1, PCNX2, PCNX3, PCNX4, PCNX4-DT, PCOLCE, PCOLCE-AS1, PCOLCE2, PCOTH, PCP4, PCSK1, PCSK5, PCSK6, PCSK7, PCTP, PCYOX1L, PCYT1A, PCYT1B, PCYT2, PDAP1,
PDCD1, PDCD10, PDCD11, PDCD1LG2, PDCD2, PDCD2L, PDCD5, PDCD6, PDCD6IP, PDCD6IPP2, PDCD7, PDCL3, PDE11A, PDE1A, PDE2A, PDE2A-AS1, PDE3A, PDE3B, PDE4A, PDE4B, PDE4C, PDE4D, PDE4DIPP6, PDE5A, PDE6D,
PDE6G, PDE7A, PDE7B, PDE7B-AS1, PDE8A, PDE9A, PDGFA, PDGFA-DT, PDGFB, PDGFC, PDGFD, PDGFRA, PDGFRB, PDHB, PDIA3, PDIA4, PDIA5, PDIA6, PDIK1L, PDK1, PDK2, PDK3, PDK4, PDLIM1, PDLIM2
